Organism: Saccharomyces cerevisiae S288C
Source: Saccharomyces Genome Database phenotype annotations

Genes whose perturbation gives this phenotype (2):
- FRT1 (Frt1p): null, heterozygous diploid, systematic mutation set PMID:14718172
- SDO1 (guanine nucleotide exchange factor SDO1): null, heterozygous diploid, systematic mutation set PMID:14718172

Phenotype: resistance to chemicals: decreased (nitrofurantoin)
Parent terms: is a resistance to chemicals: decreased
